Organism: Homo sapiens
Source: MSigDB 2026.2.Hs, Reactome pathways

Members (58):
- KLKB1 (kallikrein B1)
- F3 (coagulation factor III, tissue factor)
- ANO6 (anoctamin 6)
- F9 (coagulation factor IX)
- F13B (coagulation factor XIII B chain)
- APP (amyloid beta precursor protein)
- FGB (fibrinogen beta chain)
- TFPI (tissue factor pathway inhibitor)
- FGG (fibrinogen gamma chain)
- ADAMTS13 (ADAM metallopeptidase with thrombospondin type 1 motif 13)
- SERPINE1 (serpin family E member 1)
- SERPINC1 (serpin family C member 1)
- VWF (von Willebrand factor)
- F8 (coagulation factor VIII)
- SERPING1 (serpin family G member 1)
- F7 (coagulation factor VII)
- GPC1 (glypican 1)
- F5 (coagulation factor V)
- PROZ (protein Z, vitamin K dependent plasma glycoprotein)
- SDC2 (syndecan 2)
- GPC4 (glypican 4)
- GPC5 (glypican 5)
- GP9 (glycoprotein IX platelet)
- KNG1 (kininogen 1)
- FGA (fibrinogen alpha chain)
- GPC6 (glypican 6)
- PF4V1 (platelet factor 4 variant 1)
- GPC2 (glypican 2)
- GP1BA (glycoprotein Ib platelet subunit alpha)
- SERPINA5 (serpin family A member 5)
- F2R (coagulation factor II thrombin receptor)
- PRTN3 (proteinase 3)
- ANO5 (anoctamin 5)
- PROCR (protein C receptor)
- PROS1 (protein S)
- F11 (coagulation factor XI)
- SMPD1 (sphingomyelin phosphodiesterase 1)
- F10 (coagulation factor X)
- CD177 (CD177 molecule)
- F2 (coagulation factor II, thrombin)
- GP1BB (glycoprotein Ib platelet subunit beta)
- SDC4 (syndecan 4)
- SERPINE2 (serpin family E member 2)
- ITGB3 (integrin subunit beta 3)
- PROC (protein C, inactivator of coagulation factors Va and VIIIa)
- THBD (thrombomodulin)
- SERPIND1 (serpin family D member 1)
- GPC3 (glypican 3)
- PF4 (platelet factor 4)
- F12 (coagulation factor XII)
- SERPINA10 (serpin family A member 10)
- SDC3 (syndecan 3)
- AGRN (agrin)
- ITGA2B (integrin subunit alpha 2b)
- F13A1 (coagulation factor XIII A chain)
- HSPG2 (heparan sulfate proteoglycan 2)
- SDC1 (syndecan 1)
- GP5 (glycoprotein V platelet)

Gene list: REACTOME_COAGULATION_PATHWAY
Coagulation pathway
Exact source: R-HSA-9769740
